protein localization to phagophore assembly site (GO:0034497)
Mus musculus, miEAA, GO Annotations indirect mature

microRNAs (28):
mmu-miR-20a-5p, mmu-miR-1193-3p, mmu-miR-377-3p, mmu-miR-665-3p, mmu-miR-324-3p, mmu-miR-139-5p, mmu-miR-34a-5p, mmu-miR-362-3p, mmu-miR-9-5p, mmu-miR-5099, mmu-miR-541-5p, mmu-miR-1843a-5p, mmu-miR-1967, mmu-miR-692, mmu-miR-3059-5p, mmu-miR-5135, mmu-miR-3103-3p, mmu-let-7b-5p, mmu-miR-362-5p, mmu-miR-329-3p, mmu-miR-223-3p, mmu-miR-145a-5p, mmu-miR-216b-5p, mmu-miR-15a-5p, mmu-miR-709,
mmu-miR-342-3p, mmu-miR-3082-5p, mmu-miR-26a-5p
